Organism: Homo sapiens
Source: Enrichr library PFOCR Pathways 2023
Set type: genes read from a pathway figure of a published paper
Resource: https://pfocr.wikipathways.org/

Genes (12):
CD27, CD28, CD4, CD40, CD70, CD80, CD86, IRF3, MYD88, TLR3, TLR7, TLR8

Gene set: PMC4100211 F1
Study: PMC4100211
